rRNA binding
Aspergillus nidulans FGSC A4, Gene Ontology annotations

Binding to a ribosomal RNA.

Identifier: GO:0019843
Parent terms: is a RNA binding
Child terms with annotated genes: 5S rRNA binding (3); rRNA primary transcript binding (8); large ribosomal subunit rRNA binding (10); small ribosomal subunit rRNA binding (6); 5.8S rRNA binding (1)
Aspect: molecular function
Evidence codes: IBA biological aspect of ancestor; IEA electronic annotation

Genes annotated directly: enables, IBA; IEA (6):
ANIA_06302, ANIA_02759, ANIA_05164, ANIA_04803, ANIA_10200, ANIA_04232

Genes annotated directly: enables, IBA (5):
ANIA_00470, ANIA_00843, ANIA_04748, ANIA_05685, utp25

Genes annotated directly: enables, IEA (7):
- ANIA_09465 (60S ribosomal protein uL6)
- ANIA_00647 (snoRNA-binding rRNA-processing protein IMP4)
- ANIA_10055 (ribosome biogenesis protein BRX1)
- ANIA_06171 (snoRNA-binding rRNA-processing protein IMP3)
- ANIA_10161 (mitochondrial 37S ribosomal protein bS6m)
- ANIA_08834 (rRNA-binding ribosome biosynthesis protein RPF1)
- ANIA_01770 (mitochondrial 54S ribosomal protein YmL16)

Further genes annotated to more specific terms (20):
ANIA_00116, ANIA_00262, ANIA_01013, ANIA_01666, ANIA_01711, ANIA_02147, ANIA_02734, ANIA_03413, ANIA_04494, ANIA_05443, ANIA_06146, ANIA_06495, ANIA_06651, ANIA_06679, ANIA_10052, ANIA_10943, erb1, mrd1, nop7, pno1
